Organism: Schizosaccharomyces pombe
Source: Gene Ontology annotations
Aspect: cellular component
Evidence codes: IBA biological aspect of ancestor; IPI physical interaction

Genes annotated directly (2):
- klp5 (kinesin-8 family plus-end directed microtubule motor Klp5): part of, IPI PMID:11967147; IBA
- klp6 (kinesin-8 family plus-end directed microtubule motor Klp6): part of, IPI PMID:11967147; IBA

Genes annotated directly: part of, IBA (5):
- klp2 (kinesin-14 family minus-end directed microtubule motor Klp2)
- klp9 (kinesin-6 family microtubule motor protein Klp9)
- klp3 (kinesin-like protein Klp3)
- pkl1 (kinesin-14 family minus-end directed microtubule motor Pkl1)
- klp8 (kinesin-like protein Klp8)

GO term: kinesin complex
Any complex that includes a dimer of molecules from the kinesin superfamily, a group of related proteins that contain an extended region of predicted alpha-helical coiled coil in the main chain that likely produces dimerization. The native complexes of several kinesin family members have also been shown to contain additional peptides, often designated light chains as all of the noncatalytic subunits that are currently known are smaller than the chain that contains the motor unit. Kinesin complexes generally possess a force-generating enzymatic activity, or motor, which converts the free energy of the gamma phosphate bond of ATP into mechanical work.
Identifier: GO:0005871
Parent terms: is a microtubule associated complex
Child terms with annotated genes: minus-end kinesin complex (1); plus-end kinesin complex (2); kinesin I complex (2)
